# chr9 26791764 26795732

Organism: Rattus norvegicus
Source: miEAA, miRBase Cluster precursor

microRNAs (2):
- rno-mir-133b
- rno-mir-206
